Organism: Homo sapiens
Source: Harmonizome dataset DISEASES Text-mining Gene-Disease Association Evidence Scores
Set type: disease
Association: gene-disease associations from automated text-mining of biomedical literature
Measurement: association by text-mining

Genes (108):
- BPIFA2 (BPI fold containing family A member 2)
- CD4 (CD4 molecule)
- HSPG2 (heparan sulfate proteoglycan 2)
- RAG1 (recombination activating 1)
- PLA2G3 (phospholipase A2 group III)
- TRIM21 (tripartite motif containing 21)
- RO60 (Ro60, Y RNA binding protein)
- AMY1C (amylase alpha 1C)
- AMY1B (amylase alpha 1B)
- AMY1A (amylase alpha 1A)
- TNFSF13B (TNF superfamily member 13b)
- EARS2 (glutamyl-tRNA synthetase 2, mitochondrial)
- CD79A (CD79a molecule)
- LMF1 (lipase maturation factor 1)
- GZMB (granzyme B)
- HAVCR1 (hepatitis A virus cellular receptor 1)
- DEFB1 (defensin beta 1)
- IL1B (interleukin 1 beta)
- MADCAM1 (mucosal vascular addressin cell adhesion molecule 1)
- CXCL13 (C-X-C motif chemokine ligand 13)
- AQP5 (aquaporin 5)
- SH2D1A (SH2 domain containing 1A)
- GPIHBP1 (glycosylphosphatidylinositol anchored high density lipoprotein binding protein 1)
- LYZ (lysozyme)
- PSMB8 (proteasome 20S subunit beta 8)
- LTF (lactotransferrin)
- TRIAP1 (TP53 regulated inhibitor of apoptosis 1)
- TNFSF18 (TNF superfamily member 18)
- FLOT2 (flotillin 2)
- PDZD11 (PDZ domain containing 11)
- TRAC (T cell receptor alpha constant)
- CA2 (carbonic anhydrase 2)
- PLA2G2D (phospholipase A2 group IID)
- VIP (vasoactive intestinal peptide)
- TNF (tumor necrosis factor)
- BPIFA1 (BPI fold containing family A member 1)
- FOXP3 (forkhead box P3)
- THY1 (Thy-1 cell surface antigen)
- B4GALNT2 (beta-1,4-N-acetyl-galactosaminyltransferase 2 (SID blood group))
- CD68 (CD68 molecule)
- PRF1 (perforin 1)
- HAND2 (heart and neural crest derivatives expressed 2)
- MINK1 (misshapen like kinase 1)
- AICDA (activation induced cytidine deaminase)
- SLC17A5 (solute carrier family 17 member 5)
- CCL21 (C-C motif chemokine ligand 21)
- CD80 (CD80 molecule)
- LTB (lymphotoxin beta)
- TG (thyroglobulin)
- TLR3 (toll like receptor 3)
- CRTC1 (CREB regulated transcription coactivator 1)
- TNFSF9 (TNF superfamily member 9)
- SDCBP (syndecan binding protein)
- ICAM1 (intercellular adhesion molecule 1)
- CD86 (CD86 molecule)
- LAMP3 (lysosome associated membrane protein 3)
- FLOT1 (flotillin 1)
- MAML2 (mastermind like transcriptional coactivator 2)
- GPI (glucose-6-phosphate isomerase)
- FASLG (Fas ligand)
- EXO1 (exonuclease 1)
- TCN1 (transcobalamin 1)
- CA4 (carbonic anhydrase 4)
- KITLG (KIT ligand)
- PTPN2 (protein tyrosine phosphatase non-receptor type 2)
- NDUFB9 (NADH:ubiquinone oxidoreductase subunit B9)
- SP3 (Sp3 transcription factor)
- AKAP13 (A-kinase anchoring protein 13)
- TNFRSF1A (TNF receptor superfamily member 1A)
- WDR11 (WD repeat domain 11)
- ITGA4 (integrin subunit alpha 4)
- TRPC3 (transient receptor potential cation channel subfamily C member 3)
- DYNLT1 (dynein light chain Tctex-type 1)
- IFNAR1 (interferon alpha and beta receptor subunit 1)
- CCR7 (C-C motif chemokine receptor 7)
- CYBB (cytochrome b-245 beta chain)
- PTPRC (protein tyrosine phosphatase receptor type C)
- TNFSF4 (TNF superfamily member 4)
- TGFB1 (transforming growth factor beta 1)
- CRLF1 (cytokine receptor like factor 1)
- PCNA (proliferating cell nuclear antigen)
- CARS1 (cysteinyl-tRNA synthetase 1)
- SELL (selectin L)
- TGM4 (transglutaminase 4)
- TNC (tenascin C)
- APOA5 (apolipoprotein A5)
- NT5C (5', 3'-nucleotidase, cytosolic)
- TLR8 (toll like receptor 8)
- PDCD1 (programmed cell death 1)
- IL21 (interleukin 21)
- APOC2 (apolipoprotein C2)
- IL1A (interleukin 1 alpha)
- CXCR3 (C-X-C motif chemokine receptor 3)
- PPBP (pro-platelet basic protein)
- CD5 (CD5 molecule)
- TNFRSF18 (TNF receptor superfamily member 18)
- IRF7 (interferon regulatory factor 7)
- HLA-DRB1 (major histocompatibility complex, class II, DR beta 1)
- PLA2G10 (phospholipase A2 group X)
- AMD1 (adenosylmethionine decarboxylase 1)
- CXCL11 (C-X-C motif chemokine ligand 11)
- GLB1 (galactosidase beta 1)
- ICAM3 (intercellular adhesion molecule 3)
- ADSL (adenylosuccinate lyase)
- ADIPOR2 (adiponectin receptor 2)
- AFF2 (ALF transcription elongation factor 2)
- BCL6 (BCL6 transcription repressor)
- ADIPOR1 (adiponectin receptor 1)

Set: sialadenitis
